Gene list: regulation of protein ubiquitination (GO:0031396)
Species: Danio rerio
Database: FishEnrichr library GO Biological Process 2018
Set type: genes annotated to a Gene Ontology biological process

Genes (21):
commd1, fem1a, klhl40a, klhl40b, mib1, mib2, n4bp1, nxn, phf23a, phf23b, si:ch1073-82l19, spopla, spoplb, stub1, svbp, ube2d1b, ube2nb, ubxn1, vcp, zer1, zyg11
